Organism: Homo sapiens
Source: Enrichr library DisGeNET
Set type: genes associated with a disease
Resource: https://www.disgenet.org

Genes (17):
- AR (androgen receptor)
- BTG2 (BTG anti-proliferation factor 2)
- CDKN1B (cyclin dependent kinase inhibitor 1B)
- CIB1 (calcium and integrin binding 1)
- CKAP4 (cytoskeleton associated protein 4)
- DYNLL1 (dynein light chain LC8-type 1)
- EBP (EBP cholestenol delta-isomerase)
- GSTP1 (glutathione S-transferase pi 1)
- HPGDS (hematopoietic prostaglandin D synthase)
- KLK3 (kallikrein related peptidase 3)
- MET (MET proto-oncogene, receptor tyrosine kinase)
- PTGS2 (prostaglandin-endoperoxide synthase 2)
- RICTOR (RPTOR independent companion of MTOR complex 2)
- RPE65 (retinoid isomerohydrolase RPE65)
- TP63 (tumor protein p63)
- UVRAG (UV radiation resistance associated)
- VIM (vimentin)

Gene list: Proliferative Inflammatory Atrophy
